methylation (GO:0032259)
Mus musculus, miEAA, GO Annotations indirect mature

microRNAs (32):
- mmu-miR-1195
- mmu-miR-1264-3p
- mmu-miR-129-1-3p
- mmu-miR-129-2-3p
- mmu-miR-148a-3p
- mmu-miR-148b-3p
- mmu-miR-152-3p
- mmu-miR-1896
- mmu-miR-1905
- mmu-miR-1950
- mmu-miR-1960
- mmu-miR-204-5p
- mmu-miR-211-5p
- mmu-miR-3064-5p
- mmu-miR-3085-3p
- mmu-miR-3087-3p
- mmu-miR-3089-5p
- mmu-miR-3097-3p
- mmu-miR-329-3p
- mmu-miR-338-3p
- mmu-miR-343
- mmu-miR-3470b
- mmu-miR-3473c
- mmu-miR-3473d
- mmu-miR-362-3p
- mmu-miR-544-5p
- mmu-miR-615-5p
- mmu-miR-667-3p
- mmu-miR-674-5p
- mmu-miR-679-5p
- mmu-miR-717
- mmu-miR-881-3p
